Organism: Homo sapiens
Source: Harmonizome dataset Pathway Commons Protein-Protein Interactions
Set type: interacting protein
Association: protein-protein associations from low-throughput or high-throughput protein-protein interaction data
Measurement: association by data aggregation

Genes (917):
TOP1, PLS3, PUS7L, PURA, RPL21, KRT77, HNRNPA1, RBM3, ALDOC, EIF3G, NEDD4, RTRAF, RXRB, RPS3A, RPL23A, UBC, CBR3, PSMA6, PIP, LYZ, AUH, RAB15, RPS14, MPO, TIAL1,
IQSEC1, RBBP6, HSP90B1, NFKB1, PARP1, DDX21, POLR2C, RBM14, CSDE1, HMGB2, RPL18A, NELFB, MAP4, LARP1, FOXK1, SSBP1, MYBBP1A, SMU1, CLIC1, CPSF6, CCT7, HNRNPR, DTYMK, RPTN, MRPS11,
CLINT1, RBM27, EIF3K, LTV1, DHX16, WBP2, RPL23, LETM2, RBMX, GART, NUCLEOLIN, RPL5, ZC3H4, RTCB, GFAP, LSM6, NSMAF, PLEC, EIF3D, TFG, HSPB1, RPL13, RFC2, SAP18, RPS3,
UHRF1, AIMP2, CANX, ZNF638, DLD, TRA2A, SF3B3, SEC24C, TFPI, POF1B, RASSF5, POLD2, LRRC59, MRPS22, COBLL1, NFATC2IP, EXOSC6, VTN, PRMT1, HPRT1, HNRNPH1, IMP3, CYP2C8, AIMP1, RBM12,
RPL15, ADD3, KRT6B, PRPF31, ZC3HAV1, ARHGEF2, PRDX4, RPS24, GTF2E1, RPL10A, SNRPD3, HNRNPU, LDHA, NEK9, ABCF1, EIF5A, EMG1, ANXA7, KHSRP, APP, RPL17, SNRPA1, RPS19, GABARAP, MARS1,
BCKDHA, EML4, LIG3, CNP, HADHB, NOLC1, THUMPD1, JUP, RO60, EIF3A, TNRC6B, ZNF326, PEG10, RBM19, HNF4A, ACIN1, TUBA4A, H2AC4, NARS1, SUPT5H, YTHDF2, SSB, RPL18, HNRNPAB, ZCCHC8,
RPL38, NOA1, MRPS14, MAP1LC3A, RPL30, SEC23A, RBBP4, RPS25, WDR77, KRT76, MCM5, ACLY, SF3B2, LGALS7B, TSLIG3A, HSPA4L, SGPL1, PAICS, RPL36, DNAJC10, HNRNPA0, HSPA9, CTNND1, C1QBP, YTHDF3,
GMDS, TIMM50, TJP1, DAZAP1, VDAC2, TRIM28, DHX8, WDR45B, SRSF6, BCLAF1, EFTUD2, LRPPRC, MAT2A, RPS23, SEC24A, NSUN2, SLC25A6, EED, SLIRP, HNRNPF, SNRPE, HNRNPM, U2SURP, EEF1A2, IGF2BP2,
CAPZB, SUB1, FAM162A, KEAP1, SNRPF, HARS1, KRT13, ANXA4, EPDR1, S100A11, PKM, ILF2, TUBA1C, EIF2S1, SPTAN1, TUBB4B, FNIP1, LGALS3BP, YWHAB, CFAP410, EIF3I, MDH2, PGK1, TARS2, DDB1,
CIRBP, RCC2, COPB1, ALYREF, SEC61A1, BUB3, THOC6, KRT6C, HNRNPDL, BUD31, EIF4H, PSMC3, HNRNPA2B1, KRT6A, IRS4, KPNB1, PUS7, SMARCC2, PPP2CA, NME1, RBM15B, MARCKSL1, TENM3, LMNA, HSPA1L,
SLC25A13, FXR1, H1-0, MYH9, PHGDH, TSLIG2, HDLBP, C18orf32, RBM15, HSD17B4, MTAP, AHCY, POP5, ANXA1, GSTP1, DDX3Y, MPHOSPH10, CPSF1, YTHDC2, RBMXL2, HSD17B10, RARS1, GABARAPL1, BYSL, NUDT21,
BMI1, CSNK2A2, TUFM, GABARAPL2, PRPF8, RPN1, ACADM, NCOA5, S100A9, SAFB, GMPS, HNRNPK, KCNAB2, RPL7A, GPC6, TIA1, TSSK2, SF3B1, EHHADH, DOK1, CDC5L, POP4, PPP1CA, AIFM1, CPSF2,
XRCC5, WDR11, PGAM2, CKAP5, CCT5, YAE1, SSR4, LDHB, RPL6, ATP5PO, H1-4, HADHA, H1-2, UBAP2L, VIM, PDIA6, CPSF7, TPR, CCAR1, TRIM41, IQCB1, MTHFD1, SAMHD1, TMEM160, SDHA,
PWP1, PABPN1, SNRPD2, DDX20, THRAP3, SFN, PRRC2A, HSPH1, HKDC1, RNPS1, SRSF10, METTL1, AGO3, SEC24B, TBL2, MOGS, ABT1, GIT1, FAM91A1, HEXIM1, MRPS12, RPL4, TJP2, TXN, IGKV1-5,
FOXK2, SERBP1, CFL1, RRP12, DDX47, CSTB, RPL8, IPO5, POLDIP3, SRP14, MATR3, ACTN1, RPS2, DDX39B, STAT3, CLTC, GTPBP1, PPP2R1A, RPL35, LSM3, LSM14B, SUPT16H, GTF2B, ATP5F1C, EIF3H,
PIP4K2A, TOX4, TRIM25, AGO1, RPS9, TFAM, CCT3, DNAJB1, ASCC3, KRT4, CUL3, LRRC47, PDCD6, ZNF787, MICU1, BUD23, RPS13, SERPINB3, GUF1, LUC7L2, POLR3C, USP10, MAP4K4, PPIA, MRM1,
AMPD1, KBTBD6, DNAJA1, BAG4, RPL13A, GRWD1, KRT27, DCD, SDHB, GTF2E2, PABPC1, NPM1, SPATS2L, ATG4A, ILF3, SYN1, XRN2, DNAH1, CTSD, PRMT5, GEMIN5, SART1, PEG3, TMEM214, HSPA1B,
EXOSC9, SERPINB2, NUP88, PCNA, IGF2BP1, RPS8, DSP, PRDX6, GTF2I, NCOA7, F7, SPTBN1, PCBP1, LYAR, PRRC2C, DBR1, STBD1, TRMT2A, RUVBL2, RPS15A, NSRP1, MSH6, H2BC21, S100A8, DKC1,
TCP1, PPP1CC, ATG3, CRKL, PFN1, DDX55, SP1, CTSA, PRPF38B, MAP1S, KRT1, CIZ1, RPL19, APOBEC3B, YLPM1, TRIM21, RAB7A, POLD1, MYL6, MYO1B, MARCKS, RPLP0, HSPA7, MYCBP2, SRSF2,
DDX18, PTBP3, DUS3L, DRG1, SFPQ, FLNA, PGD, CAMK2G, GYS1, RPS20, AQR, TARDBP, NAP1L1, DNAJC9, HSPA4, CKB, EXOSC4, TECR, PRKAR2A, PKP1, SRSF7, PPP6C, EIF4B, TF, PRP4K,
SF3A1, RNMT, RAB39A, FASN, NUP205, RPL10L, DECR1, ZRANB2, SUPT4H1, CAPRIN1, H2BC13, KHDRBS1, COPS8, KRT3, CSNK2A1, PCBP2, RPL27A, RPL22, CDK4, DDOST, SNRPD1, SMARCC1, EPB41L2, DENND3, NIPSNAP1,
NBR1, MTREX, FASTKD2, SREK1, PRDX2, SET, ADD1, CLTCL1, POLR2E, TAGLN2, EIF5A2, TBC1D2B, EWSR1, EPPK1, RPL3, NME2, XRCC6, CCT2, TMED10, EIF4G1, PSMA3, GEMIN4, NXF1, C19orf53, PABPC4,
KRT24, HSPA6, GRB7, LSM14A, RPP30, RPS28, NOTCH1, KARS1, SNRNP200, CHTOP, SQSTM1, CSTF2, SRSF3, COXFA4, RPL11, SRSF5, SNRPC, LIN28A, ATG4B, ATP5F1B, PPP2R2B, SRP9, DSC2, PNO1, CAD,
RPLP1, STK4, SNRPG, USP7, PDXK, SDAD1, H3-3A, HNRNPLL, RDX, TRMT61A, FYCO1, RPL26, HNRNPUL1, KRT10, HSPA5, SAFB2, RPLP2, TGM1, RPP38, RPS18, EEF1G, PES1, IMPDH2, KYAT3, S100A16,
BRIX1, MSH2, TEX10, DDX42, EIF3E, PHB1, CTPS1, IQGAP2, IGHM, DUT, ACTB, HNRNPH3, SRC, RCN2, SLC25A3, EIF3B, POLR2H, DLAT, UBA52, ENO2, NOP56, ERI1, CAT, PDF, GYG1,
SMURF2, AKAP8, POLR1C, STRAP, DHX30, GAPDH, TAF15, MTHFD1L, DARS1, NARS2, SHMT2, RPL26L1, SNRPB2, EEF1A1, RBM39, SNRNP70, EEF2, CHCHD1, POLR3A, HSPE1, NUP214, MAP1A, CALML5, H1-10, RUVBL1,
DYNC1H1, RPL12, SLC25A5, TRMT112, RPS27, PECR, DOCK7, DDX3X, LGMN, FEN1, LSM7, LUC7L3, KRT71, KRT5, ALDH9A1, QPCT, YWHAE, QARS, RPL31, NAA38, KRT17, FLG2, FUS, SERPINB4, ANK2,
KLHL12, HNRNPL, SND1, LONP1, CALR, STK3, SF3B5, HSP90AA2P, HSPA8, DDX6, RPS29, ARF1, EIF4A1, LARS1, CHD3, PDIA3, PCBD1, MTDH, SUMO2, ALDH1B1, HSPD1, SRPX, RPL14, DDX54, IGHG2,
ACOX1, PFN2, RFC1, PRPF6, RBM26, RAB1A, FN1, RPS4X, ATP1A1, RBBP5, TSN, PSMB5, BEND5, LSM1, RANBP6, RPS6, SF3A3, ASB12, POFUT2, NEK1, SYNCRIP, HNRNPCL1, ALB, FLCN, A1CF,
RBM34, KPNA2, PRKDC, HSP90AA1, IK, KRT16, HMGB1, SRRM2, NUDT1, RPL36A, U2AF1, RRP1, NIF3L1, H1-5, U2AF2, SRSF1, KRT82, RPS10, NACA, HSP90AB2P, OAT, PUS1, TUBB1, TRMT6, MCCC2,
EEF1E1, G3BP1, RPS11, SRSF4, NMT1, FLNC, GAR1, PSMB2, PUF60, CCT8, HNRNPH2, KRT2, CENPA, RASAL3, EIF3F, RFC3, RSL1D1, RBM12B, ERH, EXOSC2, RPS17, AGL, TFB2M, GPKOW, CELF2,
PSPC1, TUBA3C, IMMT, MAP7D1, PPA1, RAB33B, LGR4, PTBP1, EPRS1, PDCD6IP, RPS4Y2, MAGED2, RCBTB1, HMGB3, RASSF1, PLOD3, ATG7, ACTBL2, POLD3, PRPF19, F8, DDX1, ENO1, SRSF9, NOB1,
PRPF39, PRDX1, PLOD1, HNRNPUL2, CPSF3, DNAJC7, HTT, DDX5, PRKCI, SF3A2, TUBB, LUC7L, EIF3L, UBE2L3, DHX9, ATIC, FIP1L1, LSM2, ASPH, DPY30, HSP90AB1, RPS12, NPLOC4, DSG1, RECQL,
GSN, MAP1B, DDX17, EEF1B2, CYP4Z2P, ALDH3A2, DAP3, FTSJ3, PRPH, PSMB1, PPP6R3, POLRMT, SERPINB13, LAD1, KRT14, SNRPB, MIF, PCMT1, DIS3, KRT9, CARM1, RPS16, HNRNPD, ATP5F1A, AGO2,
CCT4, TSLIG3B, PBXIP1, ESF1, STRBP, RFC5, DHX38, RPL24, RTCA, HEXIM2, NOP9, PEF1, USP39, ACTA2, NIPSNAP2, EIF3C, RPS5, HNRNPA3, ASF1A, VAV2, ZC3H15, DHX15, NUP210, EIF3M, RBM22,
YWHAZ, DGAT2L7P, G3BP2, AHNAK, TRA2B, ELAVL1, EIF2S3, NOC4L, PLK1, PRDX3, API5, IARS1, IGF2BP3, RFC4, RBM42, FLNB, GRB2, RPL27, EZR, MOV10, ATP5MG, SRSF11, RPS7, KRT75, POLR2A,
HACD3, HNRNPC, EIF2S2, CCT6A, FUBP1, NONO, RPS26, ALDH2, FBL, HARS2, H4C6, TRAP1, FHOD1, TUBB2A, MCM3, ANXA2, ECH1

Set: SRRT
serrate, RNA effector molecule.  (NCBI Entrez Gene Database, 51593)
Link: http://www.ncbi.nlm.nih.gov/gene/51593
